Organism: Mus musculus (genes given as human orthologs)
Source: Harmonizome dataset ChEA Transcription Factor Binding Site Profiles
Set type: transcription factor binding site profile
Association: gene-transcription factor binding site profile associations from low-throughput or high-throughput transcription factor functional studies
Measurement: association by data aggregation

Genes (2007):
AAAS, AARS2, ABCC4, ABCD4, ABCG2, ABHD11, ABL1, ABL2, ACAP1, ACBD4, ACCS, ACKR3, ACKR4, ACOT1, ACOT7, ACOT9, ACOX1, ACP6, ACSBG1, ACSL3, ACSL6, ACSS1, ACTC1, ACTN1, ACTR3B,
ACTRT2, ACTRT3, ADAM19, ADAM23, ADAMTS6, ADAP1, ADAT2, ADCY5, ADD1, ADD2, ADGRB2, ADGRV1, ADI1, ADIPOR2, ADNP, ADRB3, AEBP1, AEBP2, AGBL5, AGER, AGO1, AGO2, AGPAT5, AGTPBP1, AGTRAP,
AHCY, AIRE, AKAP1, AKAP12, AKAP19, AKT1, AKTIP, ALDH3A2, ALDH9A1, ALG13, ALG8, ALLC, ALOXE3, ALPL, AMBRA1, AMDHD2, AMER1, AMER3, AMFR, ANK2, ANK3, ANKLE2, ANKRD40, ANKRD46, ANKRD52,
ANKRD6, ANO4, ANO6, ANP32A, ANXA6, AOC2, AOC3, AP4B1, APOA2, APOBEC1, ARF6, ARHGAP17, ARHGAP21, ARHGAP28, ARHGAP5, ARHGEF10, ARHGEF19, ARID1A, ARID5B, ARK2N, ARMC10, ARMC12, ARMCX1, ARNT, ARSA,
ASB4, ASB9, ASCL2, ASF1A, ASIC4, ASIC5, ASNS, ASTN1, ASXL1, ATCAY, ATF3, ATF7IP, ATG10, ATG101, ATOSB, ATP10D, ATP1B2, ATP2A3, ATP6V0A4, ATP6V1D, ATP6V1F, ATP8A1, ATPAF2, ATRN, ATXN2,
ATXN7L1, ATXN7L2, ATXN7L3, AURKB, AXIN2, B3GNT4, B3GNT7, BACH1, BAIAP2L2, BARD1, BCAR3, BCAT1, BCL11A, BCL11B, BCL2, BCL2L11, BCL6, BDNF, BDP1, BEND5, BHLHA15, BLCAP, BMAL1, BMI1, BMP4,
BMPR1B, BMPR2, BNIP1, BOLA3, BOLL, BPHL, BPIFC, BRCA1, BRINP2, BRINP3, BRWD1, BTF3L4, BTN2A2, BUB1, C17orf67, C1GALT1, C1orf50, C1QA, C1QTNF9, C22orf15, C3orf70, C6orf118, C9orf152, CACNA1D, CACNA2D1,
CACNB4, CADM2, CADM3, CADPS2, CALCA, CALM1, CAMK1D, CAMK2B, CAMK2G, CAMK2N1, CAMKMT, CAMKV, CANX, CAPZA2, CAPZB, CARD10, CARD19, CASC3, CASP3, CASP7, CASQ1, CASQ2, CAST, CASTOR3P, CASZ1,
CBLL1, CBR3, CBX1, CBX7, CBX8, CBY1, CC2D1B, CCDC117, CCDC127, CCDC158, CCDC160, CCDC187, CCDC28B, CCDC47, CCDC88C, CCHCR1, CCN1, CCN2, CCN4, CCNA2, CCNC, CCNI, CCP110, CD109, CD164,
CD180, CD200R1, CD24, CD38, CDC123, CDC14B, CDC42EP3, CDC42SE1, CDCA2, CDCA4, CDCA5, CDCA7, CDH1, CDH6, CDH7, CDK12, CDK19, CDK3, CDK5R1, CDK5R2, CDKL3, CDKN2A, CDSN, CDX1, CDX2,
CDX4, CDYL, CENPL, CEP112, CEP120, CEP135, CEP295, CEP41, CEP95, CERT1, CFAP95, CFH, CFP, CGA, CGGBP1, CHAF1A, CHCHD1, CHCHD10, CHD2, CHD7, CHMP5, CHN2, CHPF, CHRNA4, CHRNA5,
CHST10, CIDEA, CIPC, CISD3, CITED2, CITED4, CKMT2, CLASP1, CLDN14, CLDN3, CLDN4, CLDN7, CLEC12A, CLIP3, CLPSL2, CLTC, CLUH, CMKLR2, CNGA1, CNGA3, CNN2, CNN3, CNNM3, CNOT10, CNOT11,
CNOT12, CNOT2, CNOT9, CNR1, CNST, CNTN2, COA7, COL25A1, COL4A5, COL4A6, COL8A2, COMMD3, COPS3, COQ10A, COQ2, COQ3, COQ5, COX10, COX11, COXFA4L2, CPED1, CPNE5, CPSF4L, CREB3, CRIP2,
CRIPTO, CRISPLD1, CRLS1, CRMP1, CROCC, CRTAP, CRTC2, CRYBA2, CRYZL1, CSNK1E, CSPP1, CSRNP1, CSRNP3, CST3, CSTF3, CTDSP2, CTNNA2, CTTNBP2, CUL2, CUX1, CXCL14, CXCR4, CXXC1, CXXC4, CXXC5,
CYB5R1, CYP4F3, CYSLTR1, DAB1, DAB2IP, DACT1, DAG1, DALRD3, DARS2, DBF4, DCLRE1B, DCLRE1C, DCTN2, DCUN1D3, DDAH1, DDB2, DDC, DDIT4, DDIT4L, DDX39B, DDX42, DDX5, DEDD, DEFB1, DENND11,
DENND2C, DEPTOR, DET1, DFFB, DGKB, DGKE, DGKG, DGKQ, DGKZ, DHFR, DHRS3, DHX32, DHX35, DHX40, DHX8, DIAPH1, DIDO1, DIS3, DKK1, DLG1, DLGAP1, DLGAP3, DLK2, DLL1, DLL4,
DLST, DLX6, DMC1, DMTN, DMXL1, DNAH8, DNAI1, DNAJB5, DNAJC14, DNAJC3, DNAJC6, DNMT3A, DNMT3B, DNMT3L, DOCK5, DORIP1, DPF3, DPP6, DPPA2, DPPA3, DPPA4, DPPA5, DPYD, DPYS, DPYSL2,
DPYSL5, DRC8, DST, DUOX1, DUOXA1, DUSP1, DUSP10, DUSP12, DUSP14, DUSP3, DUSP6, DVL2, DYNC1I2, DYNC1LI1, DYNC2I1, DYNLT5, DYRK3, DYSF, DZIP1, E2F2, E2F3, EBF1, EBF3, EBI3, ECEL1,
ECHDC2, ECI2, EDIL3, EDN2, EEF1B2, EEF2K, EEIG1, EFNA5, EGLN3, EGR2, EHF, EIF2B4, EIF2S1, EIF4A2, EIF5A, ELAVL2, ELAVL4, ELL, ELL2, ELMO1, ELOC, ELOVL6, EMB, EN2, ENAH,
ENC1, ENO1, ENO3, ENO4, ENPP2, ENPP3, ENTPD1, EOMES, EP400, EPB41, EPB41L1, EPB41L3, EPC1, EPC2, EPHA1, EPHA2, EPHA3, EPHA4, EPHA7, EPHB4, EPHX2, EPN2, ERAS, ERBB4, ESRP1,
ETV1, ETV4, ETV5, EVC2, EVX1, EWSR1, EXO1, EXT1, EYA1, EZH2, FAAP20, FABP1, FABP3, FAH, FAM107B, FAM110D, FAM131A, FAM162A, FAM181B, FAM185A, FAM219A, FAM229A, FAM3C, FAM53A, FAM91A1,
FARS2, FASN, FAT3, FBLIM1, FBLN5, FBXL13, FBXO15, FBXO40, FBXO7, FEM1B, FEV, FEZF2, FGD1, FGD4, FGD5, FGF12, FGF9, FGFBP1, FGFR2, FGGY, FHIP2A, FHIT, FHL1, FIGNL1, FIRRM,
FJX1, FLCN, FLNB, FLOT1, FLRT3, FLT1, FLVCR1, FMN1, FMNL2, FN1, FNDC3A, FNDC8, FOLH1, FOS, FOXA1, FOXD2, FOXD3, FOXD4, FOXE3, FOXH1, FOXO3, FOXP1, FOXRED2, FRAT2, FRMD4A,
FRMD6, FRS2, FRYL, FSCN1, FST, FSTL1, FTL, FTSJ3, FUBP3, FUNDC1, FUT9, FZD1, FZD10, FZD2, FZD7, FZD8, G2E3, G6PC2, GABARAP, GABPB1, GABPB2, GABRA1, GABRG1, GABRP, GAD2,
GADD45G, GALNT1, GALNT16, GALR2, GAS1, GAS7, GBF1, GBP1, GBP5, GBX2, GCLM, GCNT2, GDF3, GDI2, GDPD1, GEMIN7, GEN1, GID4, GID8, GIGYF2, GIMAP1, GIMAP4, GIMAP5, GIP, GJA1,
GJB2, GJB3, GJB5, GJC1, GKAP1, GLI1, GLRA2, GLRX2, GLUD1, GLUL, GMNC, GNA13, GNA14, GNAT1, GNG13, GNGT2, GNPNAT1, GOLPH3, GPA33, GPBP1L1, GPC4, GPC6, GPD2, GPR142, GPR19,
GPRC5B, GPX4, GRAMD1A, GRAMD1B, GRAMD2B, GRAP2, GRIA3, GRIA4, GRID2, GRIK3, GRIK4, GRIP1, GRM4, GRM8, GRSF1, GSC, GSE1, GSTA4, GSX1, GSX2, GTF2B, GTF3A, GTF3C3, GTPBP1, GTPBP10,
GUCA2A, GZF1, H1-1, H1-3, H1-5, H2AC11, H2AX, H2BC15, H2BC17, H2BC3, H2BC6, H2BC7, H3C1, H3C11, H4C1, H4C11, H4C12, H4C4, H4C6, HACE1, HACL2, HADH, HAL, HAP1, HAS3,
HASPIN, HBP1, HBS1L, HCK, HDAC1, HDAC2, HDAC4, HDAC7, HDAC9, HDLBP, HECA, HECTD3, HEG1, HELZ, HES3, HES6, HES7, HEXB, HEXIM1, HHIP, HIC2, HINT3, HIVEP1, HIVEP2, HIVEP3,
HK2, HK3, HLF, HMCES, HMGA2, HMGB3, HMGCR, HMGN2, HMGN5, HMX2, HMX3, HNRNPD, HNRNPDL, HNRNPH1, HNRNPU, HOPX, HORMAD2, HOXA10, HOXA3, HOXA5, HOXA6, HOXA7, HOXA9, HOXB1, HOXB13,
HOXB4, HOXB5, HOXB6, HOXC12, HOXC5, HOXD11, HOXD12, HOXD13, HOXD3, HPCAL4, HRH3, HROB, HS3ST3B1, HS6ST1, HS6ST2, HSD17B11, HSD17B7, HSP90AA1, HSP90AB1, HSPA1B, HTR1B, HTT, HVCN1, HYDIN, IBTK,
ICE2, ICMT, ID1, ID2, ID3, IDUA, IER3, IER5L, IFFO2, IFITM1, IFITM2, IFITM3, IFNA4, IFRD1, IFT25, IFT56, IFT80, IGF1, IGF2BP1, IGF2BP3, IGFBP2, IGSF21, IKZF2, IKZF3, IL10,
IL17D, IL17RD, IL20RA, IL23A, IL6ST, IMPA2, INAVA, INO80, INPP5K, INPPL1, INSM1, INTS6, INVS, IP6K1, IQCC, IQCK, IREB2, IRF2BPL, IRGM, IRS1, IRS4, IRX2, ITGA1, ITGA3, ITGB1,
ITGB3, ITGB3BP, ITGB6, ITGB8, ITPK1, ITPKA, ITSN1, IVD, JADE2, JAG1, JAKMIP1, JAM2, JAM3, JARID2, JKAMP, JOSD1, JUN, JUND, KANK4, KAT2B, KAT7, KCMF1, KCNAB3, KCND3, KCNH1,
KCNMB2, KCNN2, KCNS3, KCNT2, KCTD18, KCTD2, KCTD3, KCTD4, KCTD6, KCTD9, KDM2A, KDM2B, KDM3A, KDM3B, KDM4B, KDM4C, KDM5C, KDM6B, KHDRBS1, KIF11, KIF13A, KIF13B, KIF18A, KIF21A, KIF26B,
KIF3A, KIF5A, KIFC3, KIRREL2, KIRREL3, KIT, KLF12, KLF2, KLF7, KLF8, KLF9, KLHDC3, KLHDC7A, KLHL15, KLHL21, KLHL32, KLHL34, KLHL5, KMO, KMT5B, KNCN, KPNB1, KRT12, KRT4, KRTAP13-1,
KRTAP5-5, KRTDAP, L1TD1, L3HYPDH, L3MBTL2, LACTB2, LAMA5, LAMB1, LAMC2, LAMC3, LAMP3, LANCL2, LARP7, LASP1, LATS2, LCK, LCOR, LDHAL6B, LEF1, LEFTY1, LEFTY2, LEKR1, LEMD1, LETM2, LETMD1,
LGR4, LHX1, LIMA1, LIMK1, LIN28A, LIPG, LIPH, LIX1, LMBRD2, LMO4, LMX1A, LNPEP, LOC102723903, LONRF2, LPAR4, LPAR6, LPCAT4, LPIN3, LRCH4, LRIG3, LRP10, LRP2, LRP8, LRPAP1, LRRC2,
LRRC34, LRRC40, LRRC41, LRRC42, LRRC59, LRRIQ4, LRRN2, LRRTM3, LTBR, LUC7L3, LURAP1L, LUZP1, LY6E, LY6G6C, LY86, LYG1, LYN, LYRM1, LYRM4, LYRM9, LYSMD3, M1AP, MACIR, MACO1, MACROD2,
MACROH2A2, MAD1L1, MAF, MAFA, MAFB, MAGED2, MAGI1, MAK16, MAML1, MAN1A1, MAN2C1, MANEA, MAP10, MAP2K5, MAP4K3, MAP4K4, MAP7D1, MAPK4, MAPKAP1, MAT2B, MATN3, MAVS, MAX, MB21D2, MBTD1,
MBTPS2, MCAT, MCC, MCF2, MCF2L, MCTP2, MCUR1, MDFIC, MDK, MEA1, MEAF6, MED1, MED11, MEF2C, MEF2D, MEIS1, MEOX2, MEPCE, MESD, METTL15, METTL6, MEX3A, MFSD6, MGAT2, MGAT4C,
MGAT5, MGAT5B, MGST3, MID1IP1, MIDN, MINDY2, MINDY3, MIX23, MKNK1, MLH3, MLLT1, MLLT10, MLLT11, MLLT6, MMP11, MMP14, MMP23B, MNT, MNX1, MOAP1, MOB4, MOCOS, MOG, MORC2, MPHOSPH6,
MPIG6B, MPZL1, MRGPRG, MRGPRX2, MRM2, MRPL36, MRPL45, MRPS30, MRPS9, MRTFA, MS4A10, MSH6, MSLN, MTA3, MTARC2, MTCH2, MTCL3, MTFR1, MTHFD1L, MTHFD2L, MTHFR, MTRF1L, MTSS1, MTUS1, MTUS2,
MTX2, MUC1, MXD4, MYBL1, MYBL2, MYBPH, MYC, MYCBP, MYCL, MYCN, MYEF2, MYF5, MYL6, MYNN, MYO18A, MYO1B, MYO1C, MYO1E, MYOC, MZT1, N4BP2, NAB2, NACC2, NAIF1, NANOG,
NAP1L1, NBR1, NCAM1, NCAPD3, NCAPH, NCBP3, NCOA5, NCOR2, NDC1, NDEL1, NDUFAF3, NDUFB3, NDUFS1, NDUFS6, NDUFS7, NEDD4L, NEFL, NEK2, NEUROD1, NEUROG1, NFE2L1, NFE2L2, NFIA, NFIB, NFKBIA,
NFKBIL1, NFRKB, NFYC, NHSL1, NHSL3, NID2, NIPAL1, NKAIN3, NKAIN4, NKIRAS2, NKX1-2, NKX2-1, NKX2-2, NKX2-8, NLE1, NMT2, NMU, NNT, NODAL, NOL9, NOLC1, NOP56, NOTCH1, NOTUM, NPAS3,
NPEPPS, NPTX2, NPY6RP, NQO2, NR0B1, NR4A2, NR4A3, NR6A1, NRAP, NRARP, NRF1, NRIP1, NRSN1, NRXN2, NSD3, NSF, NSMAF, NSUN2, NSUN3, NT5C2, NT5C3A, NT5E, NTN1, NTNG1, NTRK2,
NUB1, NUCKS1, NUDT1, NUDT3, NUDT5, NUDT7, NUFIP2, NUP153, NUP35, NUTM1, NXPH3, NYAP1, OGT, OLFML2A, OLIG1, OLIG2, OLIG3, OMA1, ONECUT1, ONECUT2, OR2B11, OR2L2, OR51A7, OR52M1, OR8D4,
OSBPL3, OSBPL6, OSR2, OSTF1, OTOP1, OTUD7A, OTUD7B, OTX1, OTX2, OVOL2, P2RX2, P2RY12, PALM2AKAP2, PALS1, PAN2, PANK4, PANX3, PAPSS1, PAQR7, PARD3, PARP1, PARP14, PARP6, PATJ, PATZ1,
PAX2, PAX6, PAX7, PAX9, PBK, PCBP1, PCDH8, PCDHGA9, PCDHGB5, PCDHGC5, PCNX4, PCOLCE2, PCSK1N, PCYT1B, PDE12, PDE1A, PDE8A, PDE8B, PDGFA, PDGFC, PDGFRB, PDHB, PDIK1L, PDLIM1, PDLIM5,
PDPN, PDS5A, PDYN, PEAK1, PECAM1, PEF1, PEG10, PEX14, PEX3, PFN1, PGAP6, PGGHG, PGK1, PGLS, PGM3, PGRMC1, PHACTR1, PHC1, PHF13, PHF23, PHIP, PHLDA1, PHOX2B, PHTF2, PIAS1,
PID1, PIGP, PIH1D2, PIK3C2B, PIM1, PIM2, PIPOX, PIRT, PITPNC1, PITPNM2, PITX2, PKD2, PKIA, PKN2, PKNOX1, PLA2G10, PLA2G2A, PLA2G5, PLCD3, PLCG2, PLD4, PLEKHA1, PLEKHA7, PLEKHG3, PLEKHG5,
PLIN2, PLIN3, PLLP, PLP2, PLPP3, PLPP4, PLSCR1, PLXNA2, PM20D2, PMPCB, POFUT3, POFUT4, POLDIP2, POLK, POLR2A, POLR2E, POLR2M, PORCN, POU2F1, POU2F3, POU3F2, POU5F1, POU6F1, PPA1, PPARGC1B,
PPCS, PPHLN1, PPIG, PPP1R15B, PPP1R16A, PPP1R9A, PPP2R3C, PPP2R5C, PPP2R5E, PPP3CA, PPP3R1, PPP6R3, PPT1, PRDM14, PRDM16, PRDM2, PRDX1, PRELID3A, PREPL, PRIMPOL, PRKAA2, PRKAB2, PRKCA, PRKCQ, PRKN,
PRMT8, PROCA1, PROSER1, PROX1, PROX2, PRR15L, PRRC2A, PRRC2B, PRRG4, PRRX1, PRSS30P, PRSS50, PSD3, PSMA3, PSMB1, PSMC5, PTCH1, PTEN, PTGR2, PTGS1, PTK7, PTMA, PTP4A1, PTPN12, PTPN18,
PTPN3, PTPRD, PTPRF, PTPRK, PTPRN, PTPRS, PTPRT, PTTG1IP, PURA, QKI, QRSL1, R3HCC1L, RAB11FIP4, RAB23, RAB29, RAB2B, RAB34, RAB38, RAB4A, RABGAP1L, RACGAP1, RAD21, RADIL, RAI14, RAI2,
RALGPS2, RAP1B, RAPGEF1, RAPGEF5, RARA, RARG, RARS1, RASAL2, RASGRF2, RASSF1, RAX, RBBP5, RBBP7, RBL1, RBM14, RBM17, RBMX, RBPJ, RCAN1, RCBTB1, RCC2, RCN1, RCOR1, REEP1, REEP3,
REL, RENBP, REST, REV3L, REXO4, RFC5, RFFL, RFX4, RGMA, RGMB, RGP1, RGS12, RGS16, RGS20, RHBDD3, RHD, RHEB, RHOBTB2, RHOF, RHPN2, RIC8B, RIF1, RIGI, RIPK4, RIPPLY1,
RLIM, RMP64, RNASE12, RND3, RNF10, RNF103, RNF135, RNF139, RNF144A, RNF168, RNF182, RNF220, RNF32, ROCK1, ROCK2, ROR1, RPAP1, RPE, RPIA, RPL13, RPL22L1, RPL23A, RPL3, RPL36AL, RPRM,
RPS15A, RPS19, RPS24, RPS26, RPTOR, RSPO1, RSPO4, RTL6, RTN1, RTN4, RTN4IP1, RTP4, RUNX2, RUSC2, RXFP2, RYBP, SACS, SALL3, SALL4, SAMD12, SAMM50, SAMTOR, SAPCD1, SASH1, SATB1,
SATB2, SAXO6, SBNO2, SCAF4, SCAMP1, SCAMP4, SCARB2, SCD, SCD5, SCGB3A1, SCGN, SCHIP1, SCN1A, SCN3A, SCN9A, SCNN1A, SCUBE3, SCYL1, SDHA, SDHB, SDHD, SDR16C5, SEC16A, SECISBP2, SEL1L2,
SEMA3C, SEMA3D, SEMA3E, SEMA4B, SEMA5B, SEMA6C, SEMA6D, SEPHS1, SERF1A, SERTAD2, SESN1, SESN3, SET, SETD5, SEZ6, SFRP1, SFTPD, SFXN1, SGK1, SGMS1, SGO1, SH3GL1, SH3KBP1, SHF, SHISA2,
SHLD2, SHROOM3, SIGLEC8, SIPA1L1, SIRPA, SIX2, SKA1, SKAP2, SKIDA1, SKIL, SLAIN1, SLC12A6, SLC12A8, SLC15A1, SLC16A2, SLC16A6, SLC17A9, SLC19A3, SLC1A2, SLC1A5, SLC22A7, SLC23A2, SLC25A21, SLC25A25, SLC25A36,
SLC25A40, SLC25A51, SLC25A53, SLC29A1, SLC35A2, SLC35B4, SLC35D3, SLC35E2B, SLC37A1, SLC38A4, SLC39A10, SLC39A14, SLC39A3, SLC3A2, SLC43A1, SLC44A3, SLC44A4, SLC45A4, SLC46A3, SLC4A11, SLC4A1AP, SLC52A3, SLC5A1, SLC5A11, SLC67A2,
SLC6A14, SLC6A15, SLC6A4, SLC6A9, SLC7A3, SLC7A5, SLC7A7, SLC8B1, SLC9A2, SLC9A8, SLC9A9, SLCO2A1, SLCO5A1, SLF2, SMAD7, SMARCA2, SMARCAL1, SMARCD1, SMARCD2, SMARCE1, SMC4, SMC6, SMG7, SMIM12, SMIM15,
SMS, SMTNL2, SNAI1, SNAP25, SNAPC3, SNRK, SNRPN, SNURF, SNX17, SOBP, SOCS2, SOCS3, SOCS7, SOX11, SOX12, SOX2, SOX6, SOX7, SOX9, SP1, SP2, SP3, SP8, SP9, SPACA5,
SPAG9, SPARC, SPATS1, SPC24, SPECC1, SPEN, SPIC, SPIN1, SPIRE1, SPP1, SPRED1, SPRED2, SPRY2, SPRY4, SPTBN1, SRC, SRCIN1, SRD5A1, SRGAP1, SRGAP3, SRI, SRM, SRP14, SRP68, SRRM2,
SRRM4, SRSF1, SRSF10, SRSF11, SSBP3, SSH2, ST7, STAC2, STAG1, STAG2, STAT4, STEAP2, STK17B, STK38L, STK39, STK40, STMN1, STMN2, STX11, STX16, STXBP4, STYXL2, SULF2, SUMO2, SUPT7L,
SUSD6, SWT1, SYNE2, SYNGR1, SYPL2, SYT10, SYT11, SYT14, SYTL1, TAF12, TAF4, TAF8, TAGLN3, TAL1, TAL2, TANK, TAS1R1, TAT, TBC1D1, TBC1D13, TBC1D24, TBC1D9, TBCD, TBL1X, TBL1XR1,
TBP, TBX4, TCAF1, TCAM1P, TCEA1, TCEA3, TCF25, TCF3, TCF4, TCF7, TCIM, TCL1A, TDH, TEAD1, TEC, TECRL, TEFM, TENM4, TENT2, TEX264, TEX9, TFAP2A, TFAP2C, TFCP2L1, TFE3,
TFRC, TGIF1, TGIF2, TGM2, TGM3, THAP2, THBS2, THRA, THRB, THSD1, THUMPD3, TICAM2, TIMD4, TIPARP, TKTL2, TLE4, TLL2, TLN1, TLNRD1, TLX1, TM2D3, TMA16, TMC5, TMEFF1, TMEM100,
TMEM106A, TMEM125, TMEM131, TMEM131L, TMEM140, TMEM164, TMEM198, TMEM229A, TMEM229B, TMEM232, TMEM253, TMEM263, TMEM39A, TMEM39B, TMEM51, TMEM60, TMEM63A, TMEM69, TMEM87B, TMEM98, TMOD3, TMSB10, TNFAIP6, TNFAIP8, TNFRSF19,
TNIP1, TNK2, TNRC18, TNRC6B, TNRC6C, TNS3, TOMM40L, TOR1B, TP53, TP53BP1, TP53INP1, TP53INP2, TP73, TPBG, TPD52, TPK1, TPTE2, TRAF3IP2, TRAF4, TRAPPC3, TRERF1, TRH, TRIB2, TRIB3, TRIL,
TRIM24, TRIM27, TRIM31, TRIM36, TRIM40, TRIM62, TRIM71, TRIM8, TRIT1, TRMT1L, TRPM7, TSC2, TSC22D4, TSHZ2, TSLIG3A, TSLIG3B, TSPAN12, TSPAN13, TSPAN15, TSPAN6, TSPO, TSSK3, TTC17, TTC3, TTC39B,
TTC39C, TTC9, TTF1, TTLL4, TTN, TTYH1, TUBB2B, TVP23B, TWSG1, TXLNG, TXN, TXNDC12, TYR, TYRO3, UBB, UBE2B, UBE2I, UBE2O, UBE3C, UBL3, UBR5, UBR7, UBTF, UCHL1, UCK2,
UFM1, UGT8, UHRF2, UNC119, UNC45B, UNC5B, UPP1, UPRT, UQCC2, UQCRH, URGCP, URM1, USP1, USP13, USP43, USP44, USP48, USP49, UTF1, UTP14C, UTP18, UTRN, VAMP1, VAV3, VCAN,
VDAC1, VEGFC, VEZF1, VGLL1, VIT, VMA12, VOPP1, VPS26B, VPS51, VPS8, WAPL, WDR11, WDR44, WDR82, WEE1, WNT3A, WNT8A, WRAP53, WRAP73, WSB1, WWTR1, XIRP2, XKR9, XPO1, XPO4,
XRN2, YARS2, YBX1, YJU2, YPEL2, YWHAQ, ZBP1, ZBTB1, ZBTB16, ZBTB18, ZBTB25, ZBTB33, ZBTB34, ZBTB37, ZBTB38, ZBTB39, ZBTB40, ZBTB45, ZC3H6, ZC3H7A, ZC3HAV1, ZCCHC13, ZCCHC7, ZCCHC8, ZCCHC9,
ZCRB1, ZCWPW1, ZDHHC14, ZDHHC20, ZDHHC4, ZEB1, ZEB2, ZER1, ZFC3H1, ZFHX3, ZFHX4, ZFP3, ZFP36L1, ZFP42, ZFP57, ZFP62, ZFP64, ZFP69, ZFPL1, ZFR, ZFR2, ZFYVE1, ZIC2, ZIC3, ZIC5,
ZMAT3, ZMIZ1, ZMYND12, ZMYND15, ZMYND8, ZNF182, ZNF205, ZNF219, ZNF263, ZNF280C, ZNF296, ZNF316, ZNF395, ZNF428, ZNF436, ZNF462, ZNF496, ZNF585A, ZNF608, ZNF665, ZNF689, ZNF692, ZNF750, ZNFX1, ZPBP,
ZPBP2, ZSCAN10, ZSCAN2, ZW10, ZWINT, ZYG11B, ZZZ3

Set: POU5F1-18347094-MESC-mouse
Study: PMID:18347094
